Organism: Mus musculus
Source: Gene Ontology annotations (part 2 of 3)
Aspect: cellular component
Evidence codes: EXP inferred from experiment; IBA biological aspect of ancestor; IDA direct assay; IEA electronic annotation; IEP expression pattern; IMP mutant phenotype; ISO sequence orthology; NAS non-traceable author statement

Genes annotated directly, continued:
- Epha7: is active in, IDA (part of cerebral cortex) PMID:24707048; IMP (part of cerebral cortex) PMID:24707048; ISO; IEA
- Ephb1: is active in, IDA (part of spinal cord) PMID:19523204; IEP (part of spinal cord) PMID:19523204; IMP (part of spinal cord) PMID:19523204
- Ephb2: is active in, EXP (part of neocortex) PMID:17122040; IDA (part of neocortex) PMID:17122040; IMP (part of neocortex) PMID:17122040; IDA (part of dorsal plus ventral thalamus) PMID:18410519; 7 more
- Eps8: is active in, EXP (part of hippocampal formation) PMID:27450093; IDA (part of hippocampal formation) PMID:27450093; IEP (part of hippocampal formation) PMID:27450093; ISO | located in, IEA
- Erbb4: is active in, IDA (part of hippocampal formation) PMID:20393464
- Erbin: is active in, IDA (part of neocortex) PMID:23354328; IDA (part of hippocampal formation) PMID:23354328; IMP (part of neocortex) PMID:23354328; ISO
- Erc1: is active in, IDA (part of hippocampal formation) PMID:27253063; IMP (part of hippocampal formation) PMID:27253063
- Erc2: is active in, IDA (part of hippocampal formation) PMID:27253063; IMP (part of hippocampal formation) PMID:27253063; IDA (part of hippocampal formation) PMID:29439199
- Faah: is active in, EXP (part of hippocampal formation) PMID:30532004; IDA (part of hippocampal formation) PMID:30532004; IMP (part of hippocampal formation) PMID:30532004
- Fabp5: is active in, EXP (part of brainstem) PMID:29531087; IDA (part of brainstem) PMID:29531087; IMP (part of brainstem) PMID:29531087
- Fam107a: is active in, IDA (part of hippocampal formation) PMID:21969592; IMP (part of hippocampal formation) PMID:21969592
- Fbxl20: is active in, IDA (part of hippocampal formation) PMID:17803915; IEP (part of hippocampal formation) PMID:17803915; IMP (part of hippocampal formation) PMID:17803915
- Fbxo2: is active in, IDA (part of hippocampal formation) PMID:15809437; IMP (part of hippocampal formation) PMID:15809437; ISO
- Fbxo45: is active in, IDA (part of hippocampal formation) PMID:19996097; IMP (part of hippocampal formation) PMID:19996097
- Fgf22: is active in, IDA (part of hippocampal formation) PMID:20505669; IMP (part of hippocampal formation) PMID:20505669; IDA (part of hippocampal formation) PMID:27627962; IMP (part of hippocampal formation) PMID:27627962
- Fgfr1: is active in, IDA (part of hippocampal formation) PMID:32324534; IMP (part of hippocampal formation) PMID:32324534
- Filip1 (filamin A interacting protein 1): is active in, IDA (part of cerebral cortex) PMID:25220605; IMP (part of cerebral cortex) PMID:25220605; ISO
- Flot2: is active in, IDA (part of hippocampal formation) PMID:27993509; IMP (part of hippocampal formation) PMID:27993509; ISO
- Flrt2: is active in, IDA (part of hippocampal formation) PMID:34744626; ISO
- Flrt3: is active in, IDA (part of hippocampal formation) PMID:22405201; IEP (part of hippocampal formation) PMID:22405201; IMP (part of hippocampal formation) PMID:22405201
- Fmr1: is active in, IDA (part of olfactory bulb) PMID:19193898; IDA (part of hippocampal formation) PMID:19193898; ISO | located in, IEA
- Frmpd4: is active in, IDA (part of hippocampal formation) PMID:22561452; ISO | located in, IEA
- Fus: is active in, IDA (part of cerebral cortex) PMID:34021139; IDA (part of hippocampal formation) PMID:34021139; ISO
- Fxr1: is active in, IDA (part of neocortex) PMID:27770568 | located in, IEA
- Fxr2 (FMR1 autosomal homolog 2): is active in, IDA (part of neocortex) PMID:27770568 | located in, IEA
- Fxyd6: is active in, EXP (part of hippocampal formation) PMID:24413018; EXP (part of striatum) PMID:24413018; IDA (part of hippocampal formation) PMID:24413018; IDA (part of striatum) PMID:24413018; 2 more
- Fzd3: is active in, IDA (part of hippocampal formation) PMID:34407949
- Fzd4: is active in, IDA (part of hippocampal formation) PMID:16501258
- Gabrr1: is active in, EXP (part of retina) PMID:12019334; IDA (part of retina) PMID:12019334; IMP (part of retina) PMID:12019334; EXP (part of retina) PMID:23583111; 1 more
- Gipc1 (GIPC PDZ domain containing family, member 1): is active in, IDA (part of hippocampal formation) PMID:16819522; IMP (part of hippocampal formation) PMID:16819522
- Glra3: located in, IMP (part of hippocampal neuron; part of dendrite) PMID:19723286; IMP (part of hippocampus) PMID:19723286
- Gnao1: is active in, IDA (part of cerebellum) PMID:34248508
- Gpc4: is active in, IDA (part of hippocampal formation) PMID:23911103; IMP (part of hippocampal formation) PMID:23911103; ISO; IEA
- Gria1: is active in, IDA (part of hippocampal formation) PMID:11431570; IMP (part of hippocampal formation) PMID:11431570; IDA (part of hippocampal formation) PMID:14555717; ISO | located in, IDA PMID:25429150
- Gria2: is active in, IDA (part of hippocampal formation) PMID:14555717; ISO
- Gria4: is active in, IDA (part of dorsal plus ventral thalamus) PMID:21857658; IMP (part of dorsal plus ventral thalamus) PMID:21857658; ISO | located in, IEA
- Grid1 (glutamate receptor, ionotropic, delta 1): is active in, IDA (part of hippocampal formation) PMID:25001082; EXP (part of cerebral cortex) PMID:25721396; EXP (part of hippocampal formation) PMID:25721396; IDA (part of cerebral cortex) PMID:25721396; 7 more
- Grid2: is active in, IDA (part of cerebellum) PMID:20395510; IMP (part of cerebellum) PMID:20395510; IDA (part of hippocampal formation) PMID:34135511; IMP (part of hippocampal formation) PMID:34135511; 2 more
- Grid2ip: is active in, IDA (part of cerebellum) PMID:11826110; IDA (part of cerebellum) PMID:18509461; IMP (part of cerebellum) PMID:18509461
- Grik2: is active in, IDA (part of hippocampal formation) PMID:17620617; IEP (part of hippocampal formation) PMID:17620617; IMP (part of hippocampal formation) PMID:17620617; IDA (part of cerebellum) PMID:27346345; 1 more
- Grik3: is active in, IDA (part of hippocampal formation) PMID:17620617; IEP (part of hippocampal formation) PMID:17620617; IMP (part of hippocampal formation) PMID:17620617; IDA (part of hippocampal formation) PMID:26448475; 1 more
- Grin1: is active in, IDA (part of hippocampal formation) PMID:19726645; ISO
- Grin2a: is active in, IDA (part of hippocampal formation) PMID:19726645; ISO
- Grin2b: is active in, IDA (part of hippocampal formation) PMID:19726645; ISO | located in, IEA
- Grin2c: is active in, IDA (part of cerebellum) PMID:8987814; IMP (part of cerebellum) PMID:8987814
- Grin3a: is active in, IDA (part of ventral tegmental area) PMID:24183704; IMP (part of ventral tegmental area) PMID:24183704; IDA (part of neocortex) PMID:25144876; IMP (part of neocortex) PMID:25144876; 2 more
- Grip1: is active in, IDA (part of cerebral cortex) PMID:20956289; IEP (part of cerebral cortex) PMID:20956289; IMP (part of cerebral cortex) PMID:20956289; ISO | located in, ISO
- Grip2: is active in, IDA (part of cerebral cortex) PMID:20956289; IEP (part of cerebral cortex) PMID:20956289; IMP (part of cerebral cortex) PMID:20956289; ISO
- Gripap1: is active in, IDA (part of hippocampal formation) PMID:28285821; IEP (part of hippocampal formation) PMID:28285821; IMP (part of hippocampal formation) PMID:28285821; IBA; 1 more
- Grm1: is active in, EXP (part of hippocampal formation) PMID:11487615; IDA (part of hippocampal formation) PMID:11487615; ISO | located in, ISO
- Grm2: is active in, EXP (part of dorsal plus ventral thalamus) PMID:31735403; IDA (part of dorsal plus ventral thalamus) PMID:31735403
- Grm3: is active in, IDA (part of dorsal plus ventral thalamus) PMID:11591452; IDA (part of hippocampal formation) PMID:11591452; IDA (part of caudate-putamen) PMID:11591452; EXP (part of dorsal plus ventral thalamus) PMID:31735403; 1 more
- Grm4 (glutamate receptor, metabotropic 4): is active in, IDA (part of cerebellum) PMID:11906782; IDA (part of hippocampal formation) PMID:11906782; IDA (part of striatum) PMID:11906782; IDA (part of cerebellum) PMID:32494600; 3 more
- Grm5: is active in, ISO | located in, ISO
- Grm7: is active in, EXP (part of cerebellum) PMID:12065412; IDA (part of cerebellum) PMID:12065412; ISO
- Gsg1l: is active in, IDA (part of hippocampal formation) PMID:26932439; IMP (part of hippocampal formation) PMID:26932439; ISO; IEA | located in, IEA
- Gsk3b: is active in, IDA (part of cerebral cortex) PMID:20111716; IBA; ISO; IEA
- Gucy1a1: is active in, IDA (part of neocortex) PMID:28782641; IMP (part of neocortex) PMID:28782641
- Hcn1: is active in, EXP (part of hippocampal formation) PMID:18093528; IDA (part of hippocampal formation) PMID:18093528; IMP (part of hippocampal formation) PMID:18093528; EXP (part of hippocampal formation) PMID:21358644; 2 more
- Hip1: is active in, IDA (part of hippocampal formation) PMID:12839988; IMP (part of hippocampal formation) PMID:12839988; ISO
- Hnrnpab: is active in, IDA (part of hippocampal formation) PMID:21471000
- Homer1: is active in, IDA (part of cerebellum) PMID:11418862; IMP (part of cerebellum) PMID:11418862; ISO
- Homer2: is active in, IDA (part of cerebral cortex) PMID:24530450; IDA (part of hippocampal formation) PMID:24530450
- Homer3: is active in, IDA (part of cerebellum) PMID:24530450; IDA (part of hippocampal formation) PMID:24530450
- Hspa8: is active in, IDA (part of spinal cord) PMID:21209184; EXP (part of olfactory cortex) PMID:28234934; IDA (part of olfactory cortex) PMID:28234934; ISO; 1 more
- Htr4: is active in, IDA (part of striatum) PMID:29706583; EXP (part of hippocampal formation) PMID:32060357; IDA (part of hippocampal formation) PMID:32060357; IMP (part of hippocampal formation) PMID:32060357
- Htt: is active in, IDA (part of hippocampal formation) PMID:20739295; IEP (part of hippocampal formation) PMID:20739295; IMP (part of hippocampal formation) PMID:20739295
- Icam5: is active in, IDA (part of hippocampal formation) PMID:16467526; IDA (part of hippocampal formation) PMID:23015592; IMP (part of hippocampal formation) PMID:23015592
- Igf1: is active in, IDA (part of olfactory bulb) PMID:28683263; IMP (part of olfactory bulb) PMID:28683263
- Igf1r: is active in, EXP (part of olfactory bulb) PMID:28683263; IDA (part of olfactory bulb) PMID:28683263
- Il1rap: is active in, IDA (part of cerebral cortex) PMID:22357843; IDA (part of neocortex) PMID:22357843; IMP (part of cerebral cortex) PMID:22357843; IMP (part of neocortex) PMID:22357843
- Inpp4a: is active in, IDA (part of striatum) PMID:20463662; IEP (part of striatum) PMID:20463662; IMP (part of striatum) PMID:20463662; IBA
- Iqsec1: is active in, IDA (part of retina) PMID:22886754
- Iqsec2: is active in, IDA (part of brain) PMID:18164504; IDA (part of cerebellum) PMID:18164504; IDA (part of hippocampal formation) PMID:18164504; IEP (part of brain) PMID:18164504; 2 more
- Itga3: is active in, IDA (part of hippocampal formation) PMID:29091766; IMP (part of hippocampal formation) PMID:29091766; ISO
- Itgb1: is active in, IDA (part of hippocampal formation) PMID:16467530; ISO
- Itgb3: is active in, IDA (part of hippocampal formation) PMID:16467530; IEP (part of hippocampal formation) PMID:16467530; IEA; ISO
- Itgb5: is active in, IDA (part of hippocampal formation) PMID:16467530; IEP (part of hippocampal formation) PMID:16467530
- Kcnd2: is active in, IDA (part of cerebral cortex) PMID:17122053; IDA (part of hippocampal formation) PMID:17582333; IMP (part of hippocampal formation) PMID:17582333; ISO
- Kcnj4: is active in, IDA (part of brain) PMID:11997254
- Kcnn2: is active in, IDA (part of cerebellum) PMID:25565979; EXP (part of hippocampal formation) PMID:26166566; IDA (part of hippocampal formation) PMID:26166566
- Kif21b: is active in, IDA (part of hippocampal formation) PMID:29949770; IMP (part of hippocampal formation) PMID:29949770
- Kif2c: is active in, IDA (part of hippocampal formation) PMID:35138249; IEP (part of hippocampal formation) PMID:35138249; IMP (part of hippocampal formation) PMID:35138249
- Kif3a: is active in, IDA (part of hippocampal formation) PMID:31746486; IMP (part of hippocampal formation) PMID:31746486
- Kif3b: is active in, IDA (part of hippocampal formation) PMID:31746486; IMP (part of hippocampal formation) PMID:31746486
- Kifap3: is active in, IDA (part of hippocampal formation) PMID:31746486; IMP (part of hippocampal formation) PMID:31746486
- Kpna1 (karyopherin subunit alpha 1): is active in, IDA (part of forebrain) PMID:15603742; IDA (part of hippocampal formation) PMID:15603742; IEP (part of forebrain) PMID:15603742; IEP (part of hippocampal formation) PMID:15603742
- Kpna2: is active in, IDA (part of hippocampal formation) PMID:15603742; IMP (part of hippocampal formation) PMID:15603742
- L1cam: is active in, IDA (part of hippocampal formation) PMID:16537644
- Lama5: is active in, IDA (part of hippocampal formation) PMID:29091766; IEP (part of hippocampal formation) PMID:29091766; IMP (part of hippocampal formation) PMID:29091766
- Lgi1: is active in, IDA (part of hippocampal formation) PMID:20133599; IMP (part of hippocampal formation) PMID:20133599
- Lin7c: is active in, IDA (part of hippocampal formation) PMID:16186258; ISO; IEA
- Lingo1: is active in, IDA (part of hippocampal formation) PMID:31171447
- Lpar2 (lysophosphatidic acid receptor 2): is active in, IDA (part of hippocampal formation) PMID:19766573
- Lrfn4: is active in, IDA (part of hippocampal formation) PMID:20410109; IMP (part of hippocampal formation) PMID:20410109; IBA
- Lrfn5: is active in, IDA (part of hippocampal formation) PMID:20410109; IMP (part of hippocampal formation) PMID:20410109; IBA
- Lrp1: is active in, EXP (part of cerebral cortex) PMID:23760271; IDA (part of cerebral cortex) PMID:23760271; IDA (part of hippocampal formation) PMID:23760271; IEP (part of hippocampal formation) PMID:23760271; 1 more
- Lrp8: is active in, IDA (part of hippocampal formation) PMID:16102539; IEP (part of hippocampal formation) PMID:16102539; IMP (part of hippocampal formation) PMID:16102539
- Lrrc4: is active in, IDA (part of hippocampal formation) PMID:25411505; IMP (part of hippocampal formation) PMID:25411505; IBA; ISO
- Lrrc4b: is active in, IBA; ISO; IEA
- Lrrc4c: is active in, IDA (part of hippocampal formation) PMID:25411505; IEP (part of hippocampal formation) PMID:25411505; IMP (part of hippocampal formation) PMID:25411505; IBA
- Lrrk2: is active in, IDA (part of hippocampal formation) PMID:25501810; IMP (part of hippocampal formation) PMID:25501810
- Lrrtm3 (leucine rich repeat transmembrane neuronal 3): is active in, IDA (part of brain) PMID:26776509; IDA (part of hippocampal formation) PMID:26776509; IEP (part of brain) PMID:26776509; IEP (part of hippocampal formation) PMID:26776509; 4 more
- Lrrtm4 (leucine rich repeat transmembrane neuronal 4): is active in, IDA (part of neocortex) PMID:23911103; IDA (part of hippocampal formation) PMID:23911103; IMP (part of neocortex) PMID:23911103; IMP (part of hippocampal formation) PMID:23911103; 1 more
- Lzts1: is active in, IDA (part of neocortex) PMID:26490870; IMP (part of neocortex) PMID:26490870; ISO; IEA
- Map1b: is active in, IDA (part of hippocampal formation) PMID:21984824; IMP (part of hippocampal formation) PMID:21984824
- Mapk14: is active in, EXP (part of hippocampal formation) PMID:17988630; IDA (part of hippocampal formation) PMID:17988630; IEP (part of hippocampal formation) PMID:17988630; IMP (part of hippocampal formation) PMID:17988630
- Mapk3: is active in, IDA (part of striatum) PMID:12062026; IMP (part of striatum) PMID:12062026
- Mark1: is active in, IDA (part of cerebral cortex) PMID:27829159; IEP (part of cerebral cortex) PMID:27829159; IMP (part of cerebral cortex) PMID:27829159
- Mark2: is active in, IDA (part of hippocampal formation) PMID:21865452; ISO
- Mdga2: is active in, IDA (part of hippocampal formation) PMID:27608760; IMP (part of hippocampal formation) PMID:27608760; ISO
- Mib1: is active in, EXP (part of cerebral cortex) PMID:17728463; EXP (part of forebrain) PMID:17728463; EXP (part of hippocampal formation) PMID:17728463; IDA (part of cerebral cortex) PMID:17728463; 5 more
- Mlf2: is active in, IDA (part of cerebral cortex) PMID:31171447
- Mob4: is active in, IDA (part of cerebellum) PMID:16440294; IDA (part of hippocampal formation) PMID:16440294
- Mpp2: is active in, IDA (part of hippocampal formation) PMID:26880549; ISO
- Myh10: is active in, IDA (part of hippocampal formation) PMID:25220605; IMP (part of hippocampal formation) PMID:25220605; ISO
- Myo5a: is active in, IDA (part of cerebellum) PMID:21151132; IMP (part of cerebellum) PMID:21151132; ISO
- Myo6: is active in, IDA (part of hippocampal formation) PMID:15657400; IEP (part of hippocampal formation) PMID:15657400; IMP (part of hippocampal formation) PMID:15657400; IDA (part of hippocampal formation) PMID:16819522; 1 more
- Nae1: is active in, IDA (part of hippocampal formation) PMID:25581363; IMP (part of hippocampal formation) PMID:25581363
- Napa: is active in, IDA (part of hippocampal formation) PMID:21040848; IEP (part of hippocampal formation) PMID:21040848; IMP (part of hippocampal formation) PMID:21040848
- Napb: is active in, IDA (part of hippocampal formation) PMID:21040848; IEP (part of hippocampal formation) PMID:21040848; IMP (part of hippocampal formation) PMID:21040848
- Nbea: is active in, IDA (part of hippocampal formation) PMID:22109531; IMP (part of hippocampal formation) PMID:22109531; IDA (part of hippocampal formation) PMID:29847800; IMP (part of hippocampal formation) PMID:29847800
- Ncan: is active in, IDA (part of hippocampal formation) PMID:11486035; IMP (part of hippocampal formation) PMID:11486035; EXP (part of cerebral cortex) PMID:30356641; IDA (part of cerebral cortex) PMID:30356641
- Ncdn: is active in, IDA (part of hippocampal formation) PMID:34907024; IMP (part of hippocampal formation) PMID:34907024
- Nedd4: is active in, IDA (part of hippocampal formation) PMID:25505317; IMP (part of hippocampal formation) PMID:25505317; ISO | located in, IEA
- Nedd4l: is active in, IDA (part of cerebral cortex) PMID:28212375; IEP (part of cerebral cortex) PMID:28212375; IMP (part of cerebral cortex) PMID:28212375
- Nedd8: is active in, EXP (part of hippocampal formation) PMID:25581363; IDA (part of hippocampal formation) PMID:25581363; IMP (part of hippocampal formation) PMID:25581363
- Neo1: is active in, IDA (part of hippocampal formation) PMID:35544694; IMP (part of hippocampal formation) PMID:35544694; NAS (part of hippocampal formation) PMID:35544694
- Neto1: is active in, EXP (part of hippocampal formation) PMID:19243221; IDA (part of hippocampal formation) PMID:19243221; IEP (part of hippocampal formation) PMID:19243221; IMP (part of hippocampal formation) PMID:19243221; 2 more | located in, IEA
- Neto2 (neuropilin (NRP) and tolloid (TLL)-like 2): is active in, IDA (part of cerebellum) PMID:23236500; IEP (part of cerebellum) PMID:23236500; ISO; IEA | located in, IEA
- Neurl1a: is active in, IDA (part of hippocampal formation) PMID:22153079; IEP (part of hippocampal formation) PMID:22153079
- Nf1: is active in, IDA (part of hippocampal formation) PMID:22105171; IMP (part of hippocampal formation) PMID:22105171; ISO
- Ngef: is active in, IDA (part of hippocampal formation) PMID:17143272; IEP (part of hippocampal formation) PMID:17143272; IMP (part of hippocampal formation) PMID:17143272
- Nlgn1: is active in, IDA (part of hippocampal formation) PMID:15620359; IMP (part of hippocampal formation) PMID:15620359; IDA (part of hippocampal formation) PMID:32324534; IMP (part of hippocampal formation) PMID:32324534; 1 more | located in, NAS PMID:16846852
- Notch1: is active in, IDA (part of hippocampal formation) PMID:26635527; IMP (part of hippocampal formation) PMID:26635527
- Nptxr: is active in, IDA (part of hippocampal formation) PMID:27986928; IMP (part of hippocampal formation) PMID:27986928; ISO
- Nr3c2: is active in, EXP (part of hippocampal formation) PMID:18547242; IDA (part of hippocampal formation) PMID:18547242; ISO
- Nrcam: is active in, IDA (part of brain) PMID:25143608; IDA (part of cerebral cortex) PMID:25143608; IEP (part of brain) PMID:25143608; IEP (part of cerebral cortex) PMID:25143608; 1 more
- Nrg1: is active in, IDA (part of cochlea) PMID:15494726; IMP (part of cochlea) PMID:15494726; ISO
- Nrg3: is active in, IDA (part of hippocampal formation) PMID:30049711; IMP (part of hippocampal formation) PMID:30049711; ISO | located in, IEA
- Nrn1: is active in, EXP (part of cerebral cortex) PMID:28475719; IDA (part of cerebral cortex) PMID:28475719; IEP (part of cerebral cortex) PMID:28475719; IMP (part of cerebral cortex) PMID:28475719
- Nrp1: is active in, IDA (part of cerebral cortex) PMID:16540575; IMP (part of cerebral cortex) PMID:16540575
- Nrp2: is active in, IDA (part of cerebral cortex) PMID:20010807; IMP (part of cerebral cortex) PMID:20010807; IDA (part of cerebral cortex) PMID:25143608; IBA
- Nrxn1: is active in, IDA (part of hippocampal formation) PMID:15620359; IMP (part of hippocampal formation) PMID:15620359; IDA (part of neocortex) PMID:17360903; IDA (part of hippocampal formation) PMID:17360903; 14 more | located in, NAS PMID:16846852; IEA
- Nrxn2: is active in, IDA (part of cerebral cortex) PMID:25745399; IMP (part of cerebral cortex) PMID:25745399; IDA (part of hippocampal formation) PMID:36608123; IMP (part of hippocampal formation) PMID:36608123 | located in, IEA
- Nrxn3: is active in, IDA (part of hippocampal formation) PMID:26030848; IMP (part of hippocampal formation) PMID:26030848; IDA (part of hippocampal formation) PMID:27133466; IMP (part of hippocampal formation) PMID:27133466; 6 more | located in, IEA
- Nsg1: is active in, IDA (part of hippocampal formation) PMID:16037816; IMP (part of hippocampal formation) PMID:16037816; IBA; ISO; 1 more
- Nsg2: is active in, IDA (part of hippocampal formation) PMID:30680309; IMP (part of hippocampal formation) PMID:30680309; IBA
- Ntn1 (netrin 1): is active in, IDA (part of cerebral cortex) PMID:24174661
- Ntng1: is active in, IDA (part of hippocampal formation) PMID:25411505; IEP (part of hippocampal formation) PMID:25411505; IMP (part of hippocampal formation) PMID:25411505
- Ntng2: is active in, IDA (part of hippocampal formation) PMID:16980967; IMP (part of hippocampal formation) PMID:16980967; IDA (part of hippocampal formation) PMID:25411505; IMP (part of hippocampal formation) PMID:25411505
- Nudt3: is active in, IDA (part of cerebral cortex) PMID:31171447
- Numb: is active in, IDA (part of cerebellum) PMID:26621723; IEP (part of cerebellum) PMID:26621723; IMP (part of cerebellum) PMID:26621723; ISO
- Nxph1: is active in, IDA (part of cerebral cortex) PMID:24639499; IMP (part of cerebral cortex) PMID:24639499
- Ogt: is active in, IDA (part of cerebral cortex) PMID:28143929; IDA (part of hippocampal formation) PMID:28143929; IEP (part of cerebral cortex) PMID:28143929; IEP (part of hippocampal formation) PMID:28143929; 3 more
- Olfm1: is active in, IDA (part of cerebral cortex) PMID:25218043; IDA (part of retina) PMID:25218043; IEP (part of cerebral cortex) PMID:25218043; IEP (part of retina) PMID:25218043; 1 more
- Olfm2: is active in, IDA (part of cerebral cortex) PMID:25218043; IDA (part of retina) PMID:25218043; IEP (part of cerebral cortex) PMID:25218043; IEP (part of retina) PMID:25218043; 2 more
- Osbpl2: is active in, IDA (part of hippocampal formation) PMID:36577376; IEA; ISO
- Pacsin2: is active in, IDA (part of cerebellum) PMID:23918399; IMP (part of cerebellum) PMID:23918399
- Pafah1b1: is active in, IDA (part of hippocampal formation) PMID:23483716; IMP (part of hippocampal formation) PMID:23483716
- Pak1: is active in, IDA (part of forebrain) PMID:15182717; IEP (part of forebrain) PMID:15182717
- Pak2: is active in, IDA (part of forebrain) PMID:15182717; IEP (part of forebrain) PMID:15182717
- Pak3: is active in, IDA (part of forebrain) PMID:15182717; IEP (part of forebrain) PMID:15182717; IDA (part of hippocampal formation) PMID:25851601; IMP (part of hippocampal formation) PMID:25851601
- Pcdh10: is active in, IDA (part of hippocampal formation) PMID:23260144
- Pcdh17: is active in, IDA (part of striatum) PMID:23684785; IEP (part of striatum) PMID:23684785; IMP (part of striatum) PMID:23684785
- Pde10a: is active in, IDA (part of cerebral cortex) PMID:31171447; ISO
- Pdxp: is active in, IDA (part of hippocampal formation) PMID:27212638; IMP (part of hippocampal formation) PMID:27212638; NAS (part of hippocampal formation) PMID:27212638
- Pfn1: is active in, IDA (part of hippocampal formation) PMID:26951674; IMP (part of hippocampal formation) PMID:26951674
- Pfn2: is active in, IDA (part of striatum) PMID:17541406; IMP (part of striatum) PMID:17541406; IDA (part of hippocampal formation) PMID:26951674; IMP (part of hippocampal formation) PMID:26951674
- Pgrmc2: is active in, IDA (part of cerebral cortex) PMID:31171447; IMP (part of cerebral cortex) PMID:31171447
- Phf24: is active in, IDA (part of dorsal root ganglion) PMID:32306148; IMP (part of dorsal root ganglion) PMID:32306148
- Pi4k2a: is active in, IDA (part of hippocampal formation) PMID:21998198
- Pias1: is active in, IDA (part of cerebral cortex) PMID:34459572; IDA (part of hippocampal formation) PMID:34459572
- Pias3: is active in, IDA (part of cerebral cortex) PMID:34459572; IDA (part of hippocampal formation) PMID:34459572
- Pik3c3 (phosphatidylinositol 3-kinase catalytic subunit type 3): is active in, IDA (part of hippocampal formation) PMID:35318705; IMP (part of hippocampal formation) PMID:35318705
- Pin1: is active in, EXP (part of cerebral cortex) PMID:28458925; IDA (part of cerebral cortex) PMID:28458925; IEP (part of cerebral cortex) PMID:28458925; IMP (part of cerebral cortex) PMID:28458925; 1 more | located in, IEA
- Pip5k1c (phosphatidylinositol-4-phosphate 5-kinase, type 1 gamma): is active in, IDA (part of hippocampal formation) PMID:22243752; IEP (part of hippocampal formation) PMID:22243752; IMP (part of hippocampal formation) PMID:22243752
- Plat: is active in, IDA (part of hippocampal formation) PMID:15486301; IMP (part of hippocampal formation) PMID:15486301; ISO
- Plcb1: is active in, EXP (part of cerebral cortex) PMID:16339037; IDA (part of cerebral cortex) PMID:16339037; IMP (part of cerebral cortex) PMID:16339037

GO term: glutamatergic synapse
A synapse that uses glutamate as a neurotransmitter.
Identifier: GO:0098978
Parent terms: is a synapse
Child terms with annotated genes: asymmetric, glutamatergic, excitatory synapse (20)
